Imatinib
Homo sapiens, DSigDB

Evidence: ChEMBL activity

Targets (4):
- BCR (BCR activator of RhoGEF and GTPase)
- NQO2 (N-ribosyldihydronicotinamide:quinone dehydrogenase 2)
- ABL1 (ABL proto-oncogene 1, non-receptor tyrosine kinase)
- SFN (stratifin)
